Organism: Macaca mulatta
Source: Gene Ontology annotations
Aspect: cellular component
Evidence codes: IBA biological aspect of ancestor; IEA electronic annotation

Genes annotated directly (3):
- KCNA1 (potassium voltage-gated channel subfamily A member 1): is active in, IBA | located in, IEA
- KCNA2 (potassium voltage-gated channel subfamily A member 2): is active in, IBA | located in, IEA
- KCNAB2 (potassium voltage-gated channel subfamily A regulatory beta subunit 2): located in, IEA | is active in, IBA

Genes annotated directly: located in, IEA (4):
- CNTN2 (contactin 2)
- DLG2 (discs large MAGUK scaffold protein 2)
- DLG4 (discs large MAGUK scaffold protein 4)
- LGI3 (leucine rich repeat LGI family member 3)

GO term: juxtaparanode region of axon
A region of an axon near a node of Ranvier that is between the paranode and internode regions.
Identifier: GO:0044224
Synonyms: juxtaparanodal region; juxtaparanode
Parent terms: is a cellular anatomical structure; part of main axon
